# hypogonadotropism

Organism: Homo sapiens
Source: Harmonizome dataset DISEASES Text-mining Gene-Disease Association Evidence Scores
Set type: disease
Association: gene-disease associations from automated text-mining of biomedical literature
Measurement: association by text-mining

Genes (23):
- GNRH1 (gonadotropin releasing hormone 1)
- NPFFR1 (neuropeptide FF receptor 1)
- KISS1R (KISS1 receptor)
- GNRHR (gonadotropin releasing hormone receptor)
- SHKBP1 (SH3KBP1 binding protein 1)
- TAC3 (tachykinin precursor 3)
- PRL (prolactin)
- TACR3 (tachykinin receptor 3)
- PROKR2 (prokineticin receptor 2)
- OTUD4 (OTU deubiquitinase 4)
- RNF216 (ring finger protein 216)
- OTUD4P1 (OTUD4 pseudogene 1)
- TRPC3 (transient receptor potential cation channel subfamily C member 3)
- KISS1 (KiSS-1 metastasis suppressor)
- SEM1 (SEM1 26S proteasome subunit)
- SHBG (sex hormone binding globulin)
- TRH (thyrotropin releasing hormone)
- TRPC6 (transient receptor potential cation channel subfamily C member 6)
- ANOS1 (anosmin 1)
- FSHR (follicle stimulating hormone receptor)
- GAL (galanin and GMAP prepropeptide)
- LEP (leptin)
- POMC (proopiomelanocortin)
